Organism: Dictyostelium discoideum
Source: Gene Ontology annotations
Aspect: molecular function
Evidence codes: IBA biological aspect of ancestor; IEA electronic annotation

Genes annotated directly (7):
- DDB_G0269426 (hypothetical protein): enables, IBA
- DDB_G0287135 (hypothetical protein): enables, IEA
- DDB_G0289215 (hypothetical protein): enables, IEA
- DDB_G0291496 (hypothetical protein): enables, IEA
- drnA-1 (dicer-like protein): enables, IEA; IBA
- drnA-2 (dicer-like protein): enables, IEA; IBA
- drnB (dicer-like protein): enables, IEA; IBA

GO term: ribonuclease III activity
Catalysis of the endonucleolytic cleavage of RNA with 5'-phosphomonoesters and 3'-OH termini; makes two staggered cuts in both strands of dsRNA, leaving a 3' overhang of 2 nt.
Identifier: GO:0004525
Parent terms: is a RNA endonuclease activity producing 5'-phosphomonoesters, hydrolytic mechanism; is a double-stranded RNA-specific ribonuclease activity
